L-tryptophan catabolic process
Candida tropicalis MYA-3404, Gene Ontology annotations

The chemical reactions and pathways resulting in the breakdown of L-tryptophan.

Identifier: GO:0006569
Synonyms: tryptophan breakdown; tryptophan catabolism; tryptophan degradation
Parent terms: is a amino acid catabolic process; is a aromatic amino acid catabolic process; is a indole-containing compound catabolic process; is a proteinogenic amino acid catabolic process
Aspect: biological process
Evidence codes: IEA electronic annotation

Genes annotated directly (1):
- CTRG_03162 (kynureninase): acts upstream of or within, IEA
